Phenotype: Intrauterine growth retardation (part 2 of 2)
Species: Homo sapiens
Database: Human Phenotype Ontology gene annotations
Description: An abnormal restriction of fetal growth with fetal weight below the tenth percentile for gestational age.
Identifier: HP:0001511
Synonyms: Fetal growth restriction; FGR; In utero growth retardation; Intrauterine growth failure; Intrauterine growth restriction; Intrauterine growth retardation, IUGR
Parent terms: is a Growth delay
Child terms with annotated genes: Severe intrauterine growth retardation (15); Mild intrauterine growth retardation (2)

Genes with this phenotype in their diseases, continued:
- NIN: Seckel syndrome (ORPHA:808, very frequent); Seckel syndrome 7 (OMIM:614851, 2/2)
- NDUFAF3: Isolated complex I deficiency (ORPHA:2609, very frequent)
- RTTN: Microcephalic cortical malformations-short stature due to RTTN deficiency (ORPHA:468631, frequent)
- TARS1: Trichothiodystrophy (ORPHA:33364, occasional)
- MMACHC: Methylmalonic acidemia with homocystinuria, type cblC (ORPHA:79282, occasional)
- SMARCB1: Coffin-Siris syndrome (ORPHA:1465, very rare); intellectual disability, autosomal dominant 15 (OMIM:614608, 2/4)
- HDAC8: Cornelia de Lange syndrome (ORPHA:199, frequent)
- ZMYM2: neurodevelopmental-craniofacial syndrome with variable renal and cardiac abnormalities (OMIM:619522, 1/19)
- MED11: neurodegeneration with developmental delay, early respiratory failure, myoclonic seizures, and brain abnormalities (OMIM:620327, 3/7)
- PRKACB: Ellis-Van Creveld syndrome (ORPHA:289, frequent)
- RFWD3: Fanconi anemia (ORPHA:84, occasional); Fanconi anemia, complementation group W (OMIM:617784)
- RIPPLY2: Autosomal recessive spondylocostal dysostosis (ORPHA:2311, very frequent)
- BRD4 (bromodomain containing 4): Cornelia de Lange syndrome (ORPHA:199, frequent); Cornelia de Lange syndrome 6 (OMIM:620568, 5/14)
- HYLS1: hydrolethalus syndrome 1 (OMIM:236680)
- PEX2: peroxisome biogenesis disorder 5A (Zellweger) (OMIM:614866)
- DPF2: Coffin-Siris syndrome (ORPHA:1465, very rare)
- NDUFS6: Isolated complex I deficiency (ORPHA:2609, very frequent)
- COX11: mitochondrial complex IV deficiency, nuclear type 23 (OMIM:620275, 1/2)
- PRPS1: X-linked intellectual disability-limb spasticity-retinal dystrophy-arginine vasopressin deficiency (ORPHA:423479, frequent)
- ZBTB18: intellectual developmental disorder, autosomal dominant 22 (OMIM:612337, 1/1)
- DHDDS: (OMIM:621567, 1/1); retinitis pigmentosa 59 (OMIM:613861)
- NOS3: Moyamoya Disease 8 (OMIM:621469, 1/2)
- RPL11: Diamond-Blackfan anemia 7 (OMIM:612562)
- CTU2: microcephaly, facial dysmorphism, renal agenesis, and ambiguous genitalia syndrome (OMIM:618142, 2/3)
- CILK1: Cranioectodermal dysplasia 6 (OMIM:621337, 1/1)
- INTS11 (integrator complex subunit 11): neurodevelopmental disorder with motor and language delay, ocular defects, and brain abnormalities (OMIM:620428, 5/5)
- CORIN: Preeclampsia (ORPHA:275555, occasional)
- EIF5A: Faundes-Banka syndrome (OMIM:619376, 3/7)
- TBX1: 22q11.2 deletion syndrome (ORPHA:567, occasional); Tetralogy of Fallot (ORPHA:3303, very frequent)
- SFXN4: growth and developmental delay-hypotonia-vision impairment-lactic acidosis syndrome (OMIM:615578, 2/2)
- MUSK: Fetal akinesia deformation sequence (ORPHA:994, very frequent); fetal akinesia deformation sequence 1 (OMIM:208150, 2/12)
- HSD11B2: Apparent mineralocorticoid excess (ORPHA:320, occasional)
- ERCC1: COFS syndrome (ORPHA:1466, frequent); Cockayne syndrome type 2 (ORPHA:90322, very frequent); cerebrooculofacioskeletal syndrome 4 (OMIM:610758, 1/1)
- NHP2: Dyskeratosis congenita (ORPHA:1775, frequent)
- GTF2H5: trichothiodystrophy 3, photosensitive (OMIM:616395, 1/1); Trichothiodystrophy (ORPHA:33364, occasional)
- DPP9: hatipoglu immunodeficiency syndrome (OMIM:620331, 2/4)
- WASHC5: Ritscher-Schinzel syndrome 1 (OMIM:220210)
- STN1: cerebroretinal microangiopathy with calcifications and cysts 2 (OMIM:617341, 2/2)
- DLL3: Autosomal recessive spondylocostal dysostosis (ORPHA:2311, very frequent)
- ELN: Autosomal dominant cutis laxa (ORPHA:90348, occasional); Williams-Beuren syndrome (OMIM:194050)
- RAF1: Noonan syndrome with multiple lentigines (ORPHA:500, very frequent)
- FAM20C: Osteosclerotic bone dysplasia (ORPHA:1832, frequent)
- RNU7-1: Aicardi-Goutieres syndrome 9 (OMIM:619487, 1/16)
- FAAP100: Fanconi anemia complementation group X (OMIM:621258, 1/1); Fanconi anemia (ORPHA:84, occasional)
- ARID2: Coffin-Siris syndrome 6 (OMIM:617808, 1/1); Coffin-Siris syndrome (ORPHA:1465, very rare)
- RPS19: Diamond-Blackfan anemia 1 (OMIM:105650)
- CLCN7: hypopigmentation, organomegaly, and delayed myelination and development (OMIM:618541, 1/2)
- NAA10: Ogden syndrome (OMIM:300855, 1/8)
- RHCE: Rh deficiency syndrome (ORPHA:71275, occasional)
- MT-TL1: Hypertrophic cardiomyopathy with kidney anomalies due to mitochondrial DNA mutation (ORPHA:324525, frequent)
- SOX4: Coffin-Siris syndrome (ORPHA:1465, very rare)
- DDX3X: Toriello-Carey syndrome (ORPHA:3338, occasional)
- ORC4: Ear-patella-short stature syndrome (ORPHA:2554, very frequent); Meier-Gorlin syndrome 2 (OMIM:613800)
- SRSF1: neurodevelopmental disorder with dysmorphic facies and behavioral abnormalities (OMIM:620489, 2/2)
- ZMPSTE24: Restrictive dermopathy (ORPHA:1662, very frequent); restrictive dermopathy 1 (OMIM:275210, 7/7)
- HES7: Autosomal recessive spondylocostal dysostosis (ORPHA:2311, very frequent)
- ERCC2: COFS syndrome (ORPHA:1466, frequent); Trichothiodystrophy (ORPHA:33364, occasional); cerebrooculofacioskeletal syndrome 2 (OMIM:610756, 1/1)
- PTDSS1: Lenz-Majewski hyperostotic dwarfism (OMIM:151050)
- NDUFAF8: mitochondrial complex I deficiency, nuclear type 34 (OMIM:618776, 1/3); Isolated complex I deficiency (ORPHA:2609, very frequent)
- ALG12: ALG12-CDG (ORPHA:79324, occasional)
- ATP6V1E1: Autosomal recessive cutis laxa type 2, classic type (ORPHA:357074, very frequent)
- HHAT: Chondrodysplasia-difference of sex development syndrome (ORPHA:1422, very frequent)
- CDK4: primary autosomal recessive microcephaly 31 (OMIM:621507, 1/5)
- BUB1B: Mosaic variegated aneuploidy syndrome (ORPHA:1052, occasional); mosaic variegated aneuploidy syndrome 1 (OMIM:257300, 9/9)
- PDX1: pancreatic agenesis 1 (OMIM:260370, 2/2); MODY (ORPHA:552, occasional); Isolated permanent neonatal diabetes mellitus (ORPHA:99885, frequent)
- DDX11: Warsaw breakage syndrome (OMIM:613398, 1/1)
- TBX6: Autosomal recessive spondylocostal dysostosis (ORPHA:2311, very frequent); Autosomal dominant spondylocostal dysostosis (ORPHA:1797, very frequent)
- GON7: Galloway-Mowat syndrome (ORPHA:2065, frequent)
- SLC30A9: psychomotor regression-oculomotor apraxia-movement disorder-nephropathy syndrome (OMIM:617595, 1/1)
- RAB3GAP2: Micro syndrome (ORPHA:2510, frequent)
- ATP6V1A: Autosomal recessive cutis laxa type 2, classic type (ORPHA:357074, very frequent)
- RFC4: Morimoto-Ryu-Malicdan neuromuscular syndrome (OMIM:621010, 2/2)
- PCNT: Seckel syndrome (ORPHA:808, very frequent); microcephalic osteodysplastic primordial dwarfism type II (OMIM:210720); Microcephalic osteodysplastic primordial dwarfism type II (ORPHA:2637, very frequent)
- COG4 (component of oligomeric golgi complex 4): microcephalic osteodysplastic dysplasia, Saul-Wilson type (OMIM:618150)
- UBAP2L: neurodevelopmental disorder with impaired language, behavioral abnormalities, and dysmorphic facies (OMIM:620494, 4/4)
- TPRKB: Galloway-Mowat syndrome (ORPHA:2065, frequent)
- WDR73: Galloway-Mowat syndrome (ORPHA:2065, frequent); Galloway-Mowat syndrome 1 (OMIM:251300)
- EP300: Rubinstein-Taybi syndrome due to EP300 haploinsufficiency (ORPHA:353284, occasional)
- NFIX: 19p13.3 microduplication syndrome (ORPHA:447980, very frequent)
- RBM10 (RNA binding motif protein 10): TARP syndrome (OMIM:311900, 1/2); TARP syndrome (ORPHA:2886, frequent)
- DNAJB4: congenital myopathy 21 with early respiratory failure (OMIM:620326, 1/1)
- SUFU: Microform holoprosencephaly (ORPHA:280200, frequent)
- ITPA: developmental and epileptic encephalopathy, 35 (OMIM:616647)
- PAX4: MODY (ORPHA:552, occasional)
- DRG1: Tan-Almurshedi syndrome (OMIM:620641, 4/4)
- GP1BB: 22q11.2 deletion syndrome (ORPHA:567, occasional)
- HMGA2 (high mobility group AT-hook 2): Silver-Russell syndrome 5 (OMIM:618908, 2/2); 12q14 microdeletion syndrome (ORPHA:94063, very frequent); Silver-Russell syndrome due to a point mutation (ORPHA:397590, very frequent)
- BBS2: Bardet-Biedl syndrome 2 (OMIM:615981, 1/4)
- FANCF: Fanconi anemia complementation group F (OMIM:603467, 1/3); Fanconi anemia (ORPHA:84, occasional)
- ARCN1: short stature, rhizomelic, with microcephaly, micrognathia, and developmental delay (OMIM:617164, 4/4)
- OTUD5 (OTU deubiquitinase 5): multiple congenital anomalies-neurodevelopmental syndrome, X-linked (OMIM:301056, 8/10)
- PRMT7: short stature-brachydactyly-obesity-global developmental delay syndrome (OMIM:617157, 1/1)
- KANSL1: Koolen-de Vries syndrome (OMIM:610443)
- KLF11: MODY (ORPHA:552, occasional)
- NDUFA6: Isolated complex I deficiency (ORPHA:2609, very frequent); mitochondrial complex I deficiency, nuclear type 33 (OMIM:618253, 2/4)
- TBCE: autosomal recessive Kenny-Caffey syndrome (OMIM:244460); Autosomal recessive Kenny-Caffey syndrome (ORPHA:93324, frequent)
- POLE: intrauterine growth retardation, metaphyseal dysplasia, adrenal hypoplasia congenita, genital anomalies, and immunodeficiency (OMIM:618336, 15/15); IMAGe syndrome (ORPHA:85173, very frequent)
- DHCR7: Smith-Lemli-Opitz syndrome (ORPHA:818, frequent); Smith-Lemli-Opitz syndrome (OMIM:270400, 3/4)
- NEK9: NEK9-related lethal skeletal dysplasia (OMIM:617022, 2/5)
- LRRC32: cleft palate, proliferative retinopathy, and developmental delay (OMIM:619074, 3/3)
- RERE: RERE-related neurodevelopmental syndrome (ORPHA:494344, frequent); neurodevelopmental disorder with or without anomalies of the brain, eye, or heart (OMIM:616975, 2/10)
- NDUFS1: Isolated complex I deficiency (ORPHA:2609, very frequent)
- MYH3: Autosomal recessive multiple pterygium syndrome (ORPHA:2990, frequent)
- NKX2-5 (NK2 homeobox 5): Tetralogy of Fallot (ORPHA:3303, very frequent)
- VANGL2: Isolated anencephaly (ORPHA:563609, frequent)
- UNC80: hypotonia, infantile, with psychomotor retardation and characteristic facies 2 (OMIM:616801, occasional)
- STT3A: congenital disorder of glycosylation, type Iw, autosomal dominant (OMIM:619714, 2/16)
- CHRNG: Autosomal recessive multiple pterygium syndrome (ORPHA:2990, frequent); lethal multiple pterygium syndrome (OMIM:253290)
- NDUFS4 (NADH:ubiquinone oxidoreductase subunit S4): Isolated complex I deficiency (ORPHA:2609, very frequent)
- NPAP1: Prader-Willi syndrome (OMIM:176270, 50/244)
- GTF2E2: Trichothiodystrophy (ORPHA:33364, occasional)
- BLM (BLM RecQ like helicase): Bloom syndrome (OMIM:210900); Bloom syndrome (ORPHA:125, very frequent)
- MKRN3-AS1: Prader-Willi syndrome (OMIM:176270, 50/244)
- IGHMBP2: autosomal recessive distal spinal muscular atrophy 1 (OMIM:604320)
- WRAP53: Dyskeratosis congenita (ORPHA:1775, frequent)
- PWAR1: Prader-Willi syndrome (OMIM:176270, 50/244)
- ERCC3: Trichothiodystrophy (ORPHA:33364, occasional)
- MAPK1: Distal 22q11.2 microdeletion syndrome (ORPHA:261330, frequent)
- AHDC1: AHDC1-related intellectual disability - obstructive sleep apnea - mild dysmorphism syndrome (OMIM:615829, 1/1)
- GLDN: Fetal akinesia deformation sequence (ORPHA:994, very frequent); lethal congenital contracture syndrome 11 (OMIM:617194, 1/6)
- NSMCE2: Seckel syndrome (ORPHA:808, very frequent)
- LFNG: Autosomal recessive spondylocostal dysostosis (ORPHA:2311, very frequent)
- PIK3R1: SHORT syndrome (OMIM:269880)
- ALG8: ALG8-congenital disorder of glycosylation (OMIM:608104, 1/2); ALG8-CDG (ORPHA:79325, occasional)
- PAN2: developmental delay with variable cardiac and renal congenital anomalies and dysmorphic facies (OMIM:621384, 1/1)
- CUL7: 3M syndrome (ORPHA:2616, very frequent); 3M syndrome 1 (OMIM:273750, 4/4)
- LARS2: hydrops-lactic acidosis-sideroblastic anemia-multisystemic failure syndrome (OMIM:617021, 1/1)
- IDH1: Metaphyseal chondromatosis with D-2-hydroxyglutaric aciduria (ORPHA:99646, frequent)
- GAS1: Microform holoprosencephaly (ORPHA:280200, frequent)
- ORC1: Meier-Gorlin syndrome 1 (OMIM:224690); Ear-patella-short stature syndrome (ORPHA:2554, very frequent)
- PRIM1: primordial dwarfism-immunodeficiency-lipodystrophy syndrome (OMIM:620005, 5/5)
- GLIS3: neonatal diabetes mellitus with congenital hypothyroidism (OMIM:610199, 6/6)
- ATRIP (ATR interacting protein): Seckel syndrome (ORPHA:808, very frequent)
- RHD: Rh deficiency syndrome (ORPHA:71275, occasional)
- SDHAF1: Isolated succinate-CoQ reductase deficiency (ORPHA:3208, occasional)
- COX6B1: mitochondrial complex IV deficiency, nuclear type 7 (OMIM:619051, 1/1)
- DOK7 (docking protein 7): Fetal akinesia deformation sequence (ORPHA:994, very frequent)
- WNT7B: Matthew-Wood syndrome (ORPHA:2470, occasional)
- SPTBN1: developmental delay, impaired speech, and behavioral abnormalities (OMIM:619475, 1/29)
- MT-ND1: Isolated complex I deficiency (ORPHA:2609, very frequent)
- PCDH12: diencephalic-mesencephalic junction dysplasia syndrome 1 (OMIM:251280, 6/6)
- GLI2 (GLI family zinc finger 2): Microform holoprosencephaly (ORPHA:280200, frequent)
- ARID1A: Coffin-Siris syndrome (ORPHA:1465, very rare); intellectual disability, autosomal dominant 14 (OMIM:614607, 1/3)
- CDK10: Al Kaissi syndrome (OMIM:617694, 5/9)
- POLR1A: acrofacial dysostosis Cincinnati type (OMIM:616462, 3/14)
- FLT1: Preeclampsia (ORPHA:275555, occasional)
- RTEL1: dyskeratosis congenita, autosomal recessive 5 (OMIM:615190); Hoyeraal-Hreidarsson syndrome (ORPHA:3322, very frequent); Dyskeratosis congenita (ORPHA:1775, frequent)
- RREB1: 22q11.2 deletion syndrome (ORPHA:567, occasional)
- FANCE: Fanconi anemia (ORPHA:84, occasional)
- ZFPM2: Tetralogy of Fallot (ORPHA:3303, very frequent)
- ZIC2: Microform holoprosencephaly (ORPHA:280200, frequent)
- NHEJ1: Cernunnos-XLF deficiency (OMIM:611291, 1/1)
- INSR: Donohue syndrome (OMIM:246200, 3/3); Rabson-Mendenhall syndrome (ORPHA:769, frequent)
- GATC: combined oxidative phosphorylation deficiency 42 (OMIM:618839, 2/9)
- EVC: Ellis-Van Creveld syndrome (ORPHA:289, frequent)
- PTCD3: combined oxidative phosphorylation deficiency 51 (OMIM:619057, 1/1)
- BMPER: diaphanospondylodysostosis (OMIM:608022)
- ARVCF: 22q11.2 deletion syndrome (ORPHA:567, occasional)
- ADAMTSL2: Geleophysic dysplasia (ORPHA:2623, frequent)
- RTL1: Temple syndrome due to maternal uniparental disomy of chromosome 14 (ORPHA:96184, frequent); Kagami-Ogata syndrome due to paternal uniparental disomy of chromosome 14 (ORPHA:96334, very rare); Temple syndrome due to paternal 14q32.2 hypomethylation (ORPHA:254531, very frequent); 2 more
- CHRND: lethal multiple pterygium syndrome (OMIM:253290)
- FGFRL1: Wolf-Hirschhorn syndrome (OMIM:194190, very frequent)
- JAG1 (jagged canonical Notch ligand 1): Tetralogy of Fallot (ORPHA:3303, very frequent)
- KATNB1: Lissencephaly syndrome, Norman-Roberts type (ORPHA:89844, frequent)
- NDUFV1: Isolated complex I deficiency (ORPHA:2609, very frequent)
- GCK: MODY (ORPHA:552, occasional); Isolated permanent neonatal diabetes mellitus (ORPHA:99885, frequent); permanent neonatal diabetes mellitus 1 (OMIM:606176, 3/3)
- NUP88: Fetal akinesia deformation sequence (ORPHA:994, very frequent)
- ERCC4: Fanconi anemia (ORPHA:84, occasional)
- TRAIP: Seckel syndrome (ORPHA:808, very frequent); Seckel syndrome 9 (OMIM:616777, 3/3)
- ATR: Seckel syndrome (ORPHA:808, very frequent); Seckel syndrome 1 (OMIM:210600)
- FBLN5: Autosomal dominant cutis laxa (ORPHA:90348, occasional); Autosomal recessive cutis laxa type 1 (ORPHA:90349, frequent)
- RHAG (Rh associated glycoprotein): Rh deficiency syndrome (ORPHA:71275, occasional)
- TBC1D32: Alsahan-Harris syndrome (OMIM:621307, 2/7)
- BRIP1: Fanconi anemia (ORPHA:84, occasional); Fanconi anemia complementation group J (OMIM:609054, 3/11)
- UFD1 (ubiquitin recognition factor in ER associated degradation 1): 22q11.2 deletion syndrome (ORPHA:567, occasional)
- SDHD: Isolated succinate-CoQ reductase deficiency (ORPHA:3208, occasional)
- AFF2: FRAXE intellectual disability (OMIM:309548, 2/4); FRAXE intellectual disability (ORPHA:100973, frequent)
- MESD: osteogenesis imperfecta, type 20 (OMIM:618644)
- RMRP: anauxetic dysplasia 1 (OMIM:607095, 1/2)
- ASCC3: intellectual developmental disorder, autosomal recessive 81 (OMIM:620700, 2/6)
- NRCAM (neuronal cell adhesion molecule): neurodevelopmental disorder with neuromuscular and skeletal abnormalities (OMIM:619833, 1/10)
- SCO1: mitochondrial complex IV deficiency, nuclear type 4 (OMIM:619048, 1/1)
- GATAD2B: Severe intellectual disability-poor language-strabismus-grimacing face-long fingers syndrome (ORPHA:363686, occasional)
- NDUFS7: Isolated complex I deficiency (ORPHA:2609, very frequent)
- PIGG (phosphatidylinositol glycan anchor biosynthesis class G (EMM blood group)): intellectual disability, autosomal recessive 53 (OMIM:616917, 1/5); Wolf-Hirschhorn syndrome (ORPHA:280, very frequent); Early-onset epilepsy-intellectual disability-brain anomalies syndrome (ORPHA:488635, occasional)
- CNOT1 (CCR4-NOT transcription complex subunit 1): Pancreatic agenesis-holoprosencephaly syndrome (ORPHA:556955, frequent)
- SEMA5A: Monosomy 5p syndrome (ORPHA:281, frequent)
- CCDC134: osteogenesis imperfecta, type XXII (OMIM:619795, 2/3)
- UBE3C (ubiquitin protein ligase E3C): neurodevelopmental disorder with absent speech and movement and behavioral abnormalities (OMIM:620270, 1/3)
- LAGE3: Galloway-Mowat syndrome (ORPHA:2065, frequent); Galloway-Mowat syndrome 2, X-linked (OMIM:301006, 1/3)
- SNORD115-1: Prader-Willi syndrome (OMIM:176270, 50/244)
- SNHG14: Prader-Willi syndrome (OMIM:176270, 50/244)
- PDHA1: Pyruvate dehydrogenase E1-alpha deficiency (ORPHA:79243, frequent)
- FLI1: Jacobsen syndrome (ORPHA:2308, occasional)
- REL: 2p15p16.1 microdeletion syndrome (ORPHA:261349, frequent)
- TINF2: Revesz syndrome (OMIM:268130); dyskeratosis congenita, autosomal dominant 3 (OMIM:613990); Hoyeraal-Hreidarsson syndrome (ORPHA:3322, very frequent); 1 more
- ACD: dyskeratosis congenita, autosomal dominant 6 (OMIM:616553); Hoyeraal-Hreidarsson syndrome (ORPHA:3322, very frequent); Dyskeratosis congenita (ORPHA:1775, frequent)
- PLAGL1 (PLAG1 like zinc finger 1): Transient neonatal diabetes mellitus (ORPHA:99886, very frequent); Paternal uniparental disomy of chromosome 6 syndrome (ORPHA:96191, very frequent); diabetes mellitus, transient neonatal, 1 (OMIM:601410)
- NDUFB7: mitochondrial complex I deficiency, nuclear type 39 (OMIM:620135, 1/1)
- RAC1: intellectual developmental disorder, autosomal dominant 48 (OMIM:617751, 1/7)
- DEF6: immunodeficiency 87 and autoimmunity (OMIM:619573, 2/3)
- KIF21A: Fetal akinesia deformation sequence (ORPHA:994, very frequent)
- DYNC2LI1: Ellis-Van Creveld syndrome (ORPHA:289, frequent)
- TTC7A: Combined immunodeficiency-multiple intestinal atresia (ORPHA:436252, frequent); gastrointestinal defects and immunodeficiency syndrome 1 (OMIM:243150, 5/16)
- WSB2: Luo-Agrawal neurodevelopmental syndrome (OMIM:621552, 2/5)
- RECQL4: RAPADILINO syndrome (ORPHA:3021, very frequent); Baller-Gerold syndrome (ORPHA:1225, frequent)
- CDT1: Ear-patella-short stature syndrome (ORPHA:2554, very frequent); Meier-Gorlin syndrome 4 (OMIM:613804)
- TUFM: combined oxidative phosphorylation defect type 4 (OMIM:610678)
- NDUFS8: Isolated complex I deficiency (ORPHA:2609, very frequent)
- PSMD12: Stankiewicz-Isidor syndrome (OMIM:617516, 1/1)
- BRPF1: Distal deletion 3p syndrome (ORPHA:1620, frequent)
- UQCRFS1: mitochondrial complex III deficiency, nuclear type 10 (OMIM:618775, 1/2)
- COMT: 22q11.2 deletion syndrome (ORPHA:567, occasional)
- NDUFA1: Isolated complex I deficiency (ORPHA:2609, very frequent)
- ERCC6: Cockayne syndrome type 2 (OMIM:133540, 3/3); COFS syndrome (ORPHA:1466, frequent); Cockayne syndrome type 2 (ORPHA:90322, very frequent)
- PDE4D: PDE4D haploinsufficiency syndrome (ORPHA:439822, frequent); acrodysostosis 2 with or without hormone resistance (OMIM:614613, 1/4)
- ASXL3: Bainbridge-Ropers syndrome (OMIM:615485, 2/3)
- CEP295: Seckel syndrome (ORPHA:808, very frequent); Seckel syndrome 11 (OMIM:620767, 2/4)
- SMARCC2 (SWI/SNF related BAF chromatin remodeling complex subunit C2): Coffin-Siris syndrome (ORPHA:1465, very rare)
- FIG4: Yunis-Varon syndrome (OMIM:216340)
- NIPBL: Cornelia de Lange syndrome 1 (OMIM:122470, 39/52); Cornelia de Lange syndrome (ORPHA:199, frequent)
- PKLR: pyruvate kinase deficiency of red cells (OMIM:266200, occasional)
- BCR: Distal 22q11.2 microdeletion syndrome (ORPHA:261330, frequent)
- DNAJC21: bone marrow failure syndrome 3 (OMIM:617052, 4/4)
- NDUFB10: mitochondrial complex 1 deficiency, nuclear type 35 (OMIM:619003, 1/1); Isolated complex I deficiency (ORPHA:2609, very frequent)
- CARS1: microcephaly, developmental delay, and brittle hair syndrome (OMIM:618891, 2/4); Trichothiodystrophy (ORPHA:33364, occasional)
- GDF1: Tetralogy of Fallot (ORPHA:3303, very frequent)
- POLR3A: Wiedemann-Rautenstrauch syndrome (OMIM:264090); Wiedemann-Rautenstrauch syndrome (ORPHA:3455, very frequent)
- COQ7: primary coenzyme Q10 deficiency 8 (OMIM:616733)
- ALDH18A1: Autosomal dominant cutis laxa (ORPHA:90348, occasional); ALDH18A1-related de Barsy syndrome (OMIM:219150); cutis laxa, autosomal dominant 3 (OMIM:616603, 8/8)
- MESP2: Autosomal recessive spondylocostal dysostosis (ORPHA:2311, very frequent)
- CEP290: Meckel syndrome 4 (OMIM:611134)
- TRAPPC11: autosomal recessive limb-girdle muscular dystrophy type R18 (OMIM:615356)
- SRPX2: Bilateral perisylvian polymicrogyria (ORPHA:98889, occasional)
- USP9X: intellectual developmental disorder, X-linked 99 (OMIM:300919, 1/5)
- NUP107: Galloway-Mowat syndrome (ORPHA:2065, frequent)
- NDUFV2: Isolated complex I deficiency (ORPHA:2609, very frequent)
- FANCI: Fanconi anemia (ORPHA:84, occasional); Fanconi anemia complementation group I (OMIM:609053, 1/2)
- TERC: Hoyeraal-Hreidarsson syndrome (ORPHA:3322, very frequent); Dyskeratosis congenita (ORPHA:1775, frequent)
- KDM6B: neurodevelopmental disorder with coarse facies and mild distal skeletal abnormalities (OMIM:618505, 1/1)
- FGF8: Microform holoprosencephaly (ORPHA:280200, frequent)
- LETM1: Wolf-Hirschhorn syndrome (OMIM:194190, very frequent); Wolf-Hirschhorn syndrome (ORPHA:280, very frequent)
- SETD5: Distal deletion 3p syndrome (ORPHA:1620, frequent)
- RBBP8 (RB binding protein 8, endonuclease): Seckel syndrome (ORPHA:808, very frequent)
- TIMM22: combined oxidative phosphorylation deficiency 43 (OMIM:618851, 1/1)
- WHCR: Wolf-Hirschhorn syndrome (OMIM:194190, very frequent)
- FARSB: Rajab interstitial lung disease with brain calcifications 1 (OMIM:613658, 1/1)
- GFM2: Combined oxidative phosphorylation defect type 39 (ORPHA:565624, occasional); combined oxidative phosphorylation deficiency 39 (OMIM:618397, very rare)
- ATP6V0A2: wrinkly skin syndrome (OMIM:278250, 1/1); autosomal recessive cutis laxa type 2A (OMIM:219200); Wrinkly skin syndrome (ORPHA:2834, very frequent); 1 more
- STRA6: microphthalmia, syndromic 9 (OMIM:601186); Matthew-Wood syndrome (ORPHA:2470, occasional)
- LAMA5: bent bone dysplasia syndrome 2 (OMIM:620076, 3/3)
- POLA1: X-linked intellectual disability, Van Esch type (ORPHA:163976, very frequent); X-linked intellectual disability, van Esch type (OMIM:301030, 2/9)
- KIF14: lethal fetal cerebrorenogenitourinary agenesis/hypoplasia syndrome (OMIM:616258, 2/2); microcephaly 20, primary, autosomal recessive (OMIM:617914, 2/9)
- CEP63: Seckel syndrome (ORPHA:808, very frequent)
- STAG1: intellectual developmental disorder, autosomal dominant 47 (OMIM:617635, 3/17); STAG1-related intellectual disability-facial dysmorphism-gastroesophageal reflux syndrome (ORPHA:502434, occasional)
- ASNS: congenital microcephaly - severe encephalopathy - progressive cerebral atrophy syndrome (OMIM:615574, 2/2)
- SCO2 (synthesis of cytochrome C oxidase 2): cardioencephalomyopathy, fatal infantile, due to cytochrome c oxidase deficiency 1 (OMIM:604377, 2/2)
- ALX4: Frontonasal dysplasia-alopecia-genital anomalies syndrome (ORPHA:228390, frequent); frontonasal dysplasia with alopecia and genital anomaly (OMIM:613451, 1/2)
- MAU2: Cornelia de Lange syndrome 7 (OMIM:621570, 2/2); Cornelia de Lange syndrome (ORPHA:199, frequent)
- XRCC2: Fanconi anemia (ORPHA:84, occasional)
- SMPD4: neurodevelopmental disorder with microcephaly, arthrogryposis, and structural brain anomalies (OMIM:618622, 12/19)
- CTSK: Pycnodysostosis (ORPHA:763, frequent)
- PIEZO2: Marden-Walker syndrome (OMIM:248700); Marden-Walker syndrome (ORPHA:2461, frequent)
- MRPS25: combined oxidative phosphorylation deficiency 50 (OMIM:619025, 1/1)
- RAPSN: Fetal akinesia deformation sequence (ORPHA:994, very frequent)
- GBA1: Gaucher disease perinatal lethal (OMIM:608013)
- H19: Silver-Russell syndrome due to 11p15 microduplication (ORPHA:231144, frequent)
- RNU4-2: neurodevelopmental disorder with hypotonia, brain anomalies, distinctive facies, and absent language (OMIM:620851, 17/44)
- MYT1L: MYT1L-related developmental delay-intellectual disability-obesity syndrome (ORPHA:647799, occasional)
- HBB: Hemoglobin E disease (ORPHA:2133, occasional)
- LTBP1: Autosomal recessive cutis laxa type 1 (ORPHA:90349, frequent)
- GUF1: developmental and epileptic encephalopathy, 40 (OMIM:617065, 1/3)
- PALB2 (partner and localizer of BRCA2): Fanconi anemia (ORPHA:84, occasional)
- ATP7A: Menkes disease (ORPHA:565, occasional); Menkes disease (OMIM:309400)
- TUBA1A (tubulin alpha 1a): Fetal akinesia deformation sequence (ORPHA:994, very frequent)
- XRCC4: short stature, microcephaly, and endocrine dysfunction (OMIM:616541)
- GRB10: Silver-Russell syndrome due to maternal uniparental disomy of chromosome 7 (ORPHA:96182, very frequent)
- IGF1: Growth delay due to insulin-like growth factor type 1 deficiency (ORPHA:73272, very frequent); growth delay due to insulin-like growth factor type 1 deficiency (OMIM:608747, 1/1)
- PCGF2: turnpenny-fry syndrome (OMIM:618371, 3/13)
- TOR1A: arthrogryposis multiplex congenita 5 (OMIM:618947, 1/1)
- PTCH1: Microform holoprosencephaly (ORPHA:280200, frequent)
- NELFA: Wolf-Hirschhorn syndrome (ORPHA:280, very frequent)
- FAM111A: Autosomal dominant Kenny-Caffey syndrome (ORPHA:93325, frequent)
- SIN3A: chromosome 15q24 deletion syndrome (OMIM:613406, 1/11)
- SATB1: KOHLSCHUTTER-TONZ SYNDROME-LIKE (OMIM:619229, 2/25)
- FDFT1: squalene synthase deficiency (OMIM:618156, 3/3)
- MRPS28: combined oxidative phosphorylation deficiency 47 (OMIM:618958, 1/1)
- BRCA2: Fanconi anemia (ORPHA:84, occasional); Fanconi anemia complementation group D1 (OMIM:605724, 7/7)
- ADAT3: Intellectual disability-strabismus syndrome (ORPHA:363528, occasional)
- SLC35A2: SLC35A2-CDG (ORPHA:356961, occasional); SLC35A2-congenital disorder of glycosylation (OMIM:300896, 1/3)
- RNU6ATAC: Mendez-Johnson immunoneurologic syndrome (OMIM:621585, 1/1)
- NODAL (nodal growth differentiation factor): heterotaxy, visceral, 5, autosomal (OMIM:270100); Microform holoprosencephaly (ORPHA:280200, frequent)
- ADGRG1: Bilateral perisylvian polymicrogyria (ORPHA:98889, occasional)
- COG8: COG8-congenital disorder of glycosylation (OMIM:611182, 1/4)
- VPS13B: Cohen syndrome (ORPHA:193, frequent)
- YRDC: Galloway-Mowat syndrome (ORPHA:2065, frequent)
- NDUFB9: Isolated complex I deficiency (ORPHA:2609, very frequent)
- GLI1: Ellis-Van Creveld syndrome (ORPHA:289, frequent)
- QRSL1: combined oxidative phosphorylation deficiency 40 (OMIM:618835, 2/9)
- TUBGCP4: Autosomal recessive chorioretinopathy-microcephaly syndrome (ORPHA:2518, frequent)
- TOP3A: microcephaly, growth restriction, and increased sister chromatid exchange 2 (OMIM:618097, 10/10)
- WNT7A: Phocomelia, Schinzel type (ORPHA:2879, frequent)
- CDC6: Ear-patella-short stature syndrome (ORPHA:2554, very frequent); Meier-Gorlin syndrome 5 (OMIM:613805, 1/1)
- MBTPS2: BRESEK syndrome (ORPHA:85284, frequent)
- IFIH1: Aicardi-Goutieres syndrome 7 (OMIM:615846, 2/5)
- OTUD6B: intellectual developmental disorder with dysmorphic facies, seizures, and distal limb anomalies (OMIM:617452, 7/12); Early-onset seizures-distal limb anomalies-facial dysmorphism-global developmental delay syndrome (ORPHA:505237, frequent)
- LTBP3: Geleophysic dysplasia (ORPHA:2623, frequent)
- STAT3: Isolated permanent neonatal diabetes mellitus (ORPHA:99885, frequent)
- SLC18A3: Fetal akinesia deformation sequence (ORPHA:994, very frequent)
- ELAC2: combined oxidative phosphorylation defect type 17 (OMIM:615440, 2/5)
- FBXO22: Tayoun-Maawali syndrome (OMIM:621184, 11/15)
- SLC25A24: Progeroid syndrome, Petty type (ORPHA:2963, very frequent); Fontaine progeroid syndrome (OMIM:612289, 4/4)
- MT-ND3: Isolated complex I deficiency (ORPHA:2609, very frequent)
- PLAG1: Silver-Russell syndrome due to a point mutation (ORPHA:397590, very frequent)
- NUS1: congenital disorder of glycosylation, type Iaa (OMIM:617082, 1/2)
- RNASEH2A: Aicardi-Goutieres syndrome 4 (OMIM:610333)
- KMT2A: Wiedemann-Steiner syndrome (ORPHA:319182, occasional); Wiedemann-Steiner syndrome (OMIM:605130, 3/5)
- TGDS: Catel-Manzke syndrome (OMIM:616145)
- TMEM126B: Isolated complex I deficiency (ORPHA:2609, very frequent)
- MED16: Guillouet-Gordon syndrome (OMIM:621220, 3/3)
- SF3B4: Acrofacial dysostosis, Rodríguez type (ORPHA:1788, occasional)
- TCTN3: Joubert syndrome 18 (OMIM:614815, 3/8); Orofaciodigital syndrome type 4 (ORPHA:2753, very frequent)
- IBA57: multiple mitochondrial dysfunctions syndrome 3 (OMIM:615330, 2/2)
- RAD21: Cornelia de Lange syndrome (ORPHA:199, frequent)
- PHGDH: 3-phosphoglycerate dehydrogenase deficiency, infantile/juvenile form (ORPHA:79351, frequent); Neu-Laxova syndrome 1 (OMIM:256520)
- FLT4: Tetralogy of Fallot (ORPHA:3303, very frequent)
- SMAD4: Myhre syndrome (ORPHA:2588, very frequent); Myhre syndrome (OMIM:139210)
- CENPE: Seckel syndrome (ORPHA:808, very frequent); microcephaly 13, primary, autosomal recessive (OMIM:616051, 2/2)
- LONP1 (lon peptidase 1, mitochondrial): Pyruvate dehydrogenase E1-alpha deficiency (ORPHA:79243, frequent)
- TRMT10A: Primary microcephaly-mild intellectual disability-young-onset diabetes syndrome (ORPHA:391408, frequent)
- SMARCD1: Coffin-Siris syndrome (ORPHA:1465, very rare)
- GLI3: Pallister-Hall syndrome (ORPHA:672, frequent); Pallister-Hall syndrome (OMIM:146510)
- PRKACA: Ellis-Van Creveld syndrome (ORPHA:289, frequent)
- DCLRE1B: dyskeratosis congenita, autosomal recessive 8 (OMIM:620133, 1/3)
- SDHB: Isolated succinate-CoQ reductase deficiency (ORPHA:3208, occasional)

Genes in whose patients this phenotype was looked for and not seen (4):
- NEXN (nexilin F-actin binding protein): autosomal recessive dilated cardiomyopathy 2M (OMIM:621261, 0/1)
- LIFR : Stüve-Wiedemann syndrome 1 (OMIM:601559, 0/6)
- OTX2 (orthodenticle homeobox 2): syndromic microphthalmia type 5 (OMIM:610125, 0/5)
- QRICH1 (glutamine rich 1): Ververi-Brady syndrome 1 (OMIM:617982, 0/3)

Further genes annotated to more specific terms (4):
EMG1, ERI1, NSDHL, PTF1A
